Organism: Homo sapiens
Source: Enrichr library HuBMAP ASCTplusB augmented 2022
Set type: marker genes of a cell type
Resource: https://hubmapconsortium.github.io/ccf-asct-reporter/

Genes (103):
RP11-272G22.3 RP11-294C11.11 RP11-293A21.2 RP11-288C17.3 RP11-288G3.4 RP11-290L1.6 RP11-28P17.3 RP11-28O3.1 RP11-274E7.1 RP11-290H9.2 RP11-274B21.3 RP11-282M16.1 RP11-290L7.5 RP11-284B18.3 RP11-274B21.4 RP11-284L19.1 RP11-288K12.1 RP11-274E7.2 RP11-272L13.4 RP11-272M24.2 RP11-288E14.2 RP11-290L1.7 RP11-293I14.2 RP11-270M14.1 RP11-281H11.2
RP11-271K11.6 CD4 RP11-287F9.1 RP11-285A15.1 RP11-286B5.1 RP11-270F18.2 RP11-281O15.7 RP11-288G3.3 RP11-287J9.1 RP11-286H14.2 RP11-283C24.2 RP11-294C11.1 RP11-293K19.1 RP11-281P11.1 RP11-281O15.2 RP11-286H14.4 CD8A RP11-290L7.3 RP11-289E15.1 RP11-286N22.8 RP11-291C6.1 RP11-292B8.2 RP11-294C11.3 RP11-291L19.1 RP11-290I21.2
RP11-274E6.1 RP11-272L13.2 RP11-288C17.1 RP11-272J7.6 RP11-272G22.2 RP11-270B14.1 RP11-287D1.3 RP11-274B18.3 RP11-274B21.5 RP11-281J9.1 RP11-281O15.5 RP11-284H12.1 CD3D RP11-274B21.13 RP11-289K10.1 RP11-272G22.1 RP11-289A15.1 RP11-271K11.5 RP11-288H12.3 RP11-290D2.5 RP11-292I17.1 RP11-293G6__B.8 RP11-293B7.1 RP11-291O7.1 RP11-290O12.1
RP11-270C12.3 RP11-290L1.4 RP11-293B20.2 RP11-270L13.1 RP11-291L22.9 RP11-271C24.3 RP11-293F5.8 RP11-285M22.2 RP11-290P14.2 RP11-292K15.1 RP11-274B21.2 RP11-271K11.1 RP11-273P3.1 RP11-274B21.12 RP11-288D15.1 RP11-282M24.1 RP11-292K15.2 RP11-286H14.1 RP11-289I10.2 RP11-281B1.2 RP11-293D9.2 RP11-291H24.1 RP11-274B21.1 RP11-289I10.3 RP11-274J15.2
RP11-272P10.3 RP11-28B23.1 RP11-294C11.10

Gene set: T-helper 1 cell - Large Intestine
